lymphocyte chemotaxis
Sus scrofa, Gene Ontology annotations

The directed movement of a lymphocyte in response to an external stimulus.

Identifier: GO:0048247
Parent terms: is a leukocyte chemotaxis; is a lymphocyte migration
Child terms with annotated genes: T cell chemotaxis (7); natural killer cell chemotaxis (1); B cell chemotaxis (4)
Aspect: biological process
Evidence codes: IEA electronic annotation; ISS sequence or structural similarity

Genes annotated directly (2):
- CCL3L1 (chemokine (C-C motif) ligand 3-like 1): involved in, ISS
- GPR15LG (G protein-coupled receptor 15 ligand): involved in, ISS; IEA

Genes annotated directly: involved in, IEA (4):
CKLF, CXCL16, GPR25, MSMP

Further genes annotated to more specific terms (10):
- CCL26 (C-C motif chemokine ligand 26)
- CYP7B1 (cytochrome P450 family 7 subfamily B member 1)
- HSD3B7 (hydroxy-delta-5-steroid dehydrogenase, 3 beta- and steroid delta-isomerase 7)
- GPR183 (G protein-coupled receptor 183)
- CH25H (cholesterol 25-hydroxylase)
- SLC12A2 (solute carrier family 12 member 2)
- CCR2 (C-C motif chemokine receptor 2)
- XCL1 (chemokine (C motif) ligand 1)
- GAS6 (growth arrest specific 6)
- CXCL11 (C-X-C motif chemokine ligand 11)
